Gene set: Familial generalized lipodystrophy
Species: Homo sapiens
Database: Enrichr library DisGeNET
Set type: genes associated with a disease
Resource: https://www.disgenet.org

Genes (21):
PCYT1A, AGPAT2, SETX, ADRB3, CAVIN1, PPARG, INSR, EMD, LMNA, AGPAT1, FOS, APRT, SLC2A2, CAV1, HNF4A, GZMH, LEP, ZMPSTE24, PDE3B, BSCL2, KCNJ6
